regulation of neuron apoptotic process (GO:0043523)
Caenorhabditis elegans, WormEnrichr library Coexpression Predicted GO Biological Process 2018

Set type: genes predicted for the term from their co-expression with genes already linked to it

Genes (200):
vps-18, dhc-1, xpd-1, puf-8, sec-16A.1, gcn-2, glp-1, mut-14, lin-41, zyg-8, kca-1, csp-2, him-6, npp-6, hcp-4, npp-7, hcp-1, msh-5, eel-1, rec-8, ssl-1, spd-1, polq-1, cua-1, nmy-2,
cmtr-1, snrp-200, C01F1.6, gfat-2, trr-1, efl-2, fln-1, apc-17, taf-6.2, rtel-1, spr-5, Y57A10A.31, R06F6.8, scc-1, efa-6, ect-2, csr-1, cogc-1, ubr-5, inpp-5K, cls-2, catp-6, xpc-1, pole-1, K12D12.5,
ppw-1, mdt-17, cand-1, ntl-2.2, uba-2, mut-7, htp-3, npp-3, sdha-2, klp-19, daf-2, rrf-3, tftc-1, sep-1, tat-3, gap-3, rcor-1, mel-28, par-3, tbcd-1, F26F2.7, gla-3, ubr-1, let-363, smgl-2,
thum-1, cul-3, parn-1, snf-6, let-99, hrde-1, gfat-1, scc-3, smgl-1, cnnm-4, R05H5.4, tpp-2, smc-4, coh-3, M04F3.5, ints-1, zyg-9, npp-14, gld-2, set-9, prg-1, wrn-1, rpn-2, pad-1, bmk-1,
Y54E2A.4, egg-4, apc-1, wee-1.3, dog-1, him-1, cye-1, mrp-7, plk-2, nos-3, coh-4, rin-1, nos-1, ocrl-1, puf-3, rict-1, ife-3, pifk-1A, gld-1, R05D3.12, sinh-1, spd-5, psme-4, cyp-31A2, such-1,
lin-36, met-2, chc-1, cdk-2, rme-2, atm-1, sumv-2, msh-6, vps-13D, hecd-1, glo-2, F52C6.3, parg-1, cin-4, zwl-1, dna-2, clk-2, msh-2, rga-4, npp-9, scc-2, cpb-1, rnp-8, par-4, gly-14,
hsp-90, elli-1, atl-1, vps-15, ego-1, lin-13, M01F1.9, let-765, cyp-31A3, aspm-1, npp-21, wago-4, kin-4, ani-2, nprt-1, his-48, cyld-1, rga-3, ego-2, rod-1, rde-1, gpa-16, vps-11, rpn-1, gld-4,
xpf-1, mrp-4, prde-1, sqv-6, cgh-1, klp-18, tbc-20, vps-54, cpg-1, acly-2, ced-5, pigw-1, immt-2, hcp-2, let-711, znfx-1, pcf-11, egl-45, pold-1, npp-10, vbh-1, ttc-7, mlst-8, lpd-3, tbc-2
